# export across plasma membrane

Organism: Canis lupus familiaris
Source: Gene Ontology annotations
Aspect: biological process
Evidence codes: IEA electronic annotation

The directed movement of some substance from inside of a cell, across the plasma membrane and into the extracellular region.

Genes annotated directly: involved in, IEA (8):
ABCA1, ABCB1, ABCC1, ABCC5, ABCG2, GJA1, SLC22A2, SLC29A4

Further genes annotated to more specific terms (32):
- A0A8I3P4I4
- A0A8I3PYI8
- ALDH3A2 (aldehyde dehydrogenase 3 family member A2)
- ATP12A (ATPase H+/K+ transporting non-gastric alpha2 subunit)
- ATP1A1 (ATPase Na+/K+ transporting subunit alpha 1)
- ATP1A2 (ATPase Na+/K+ transporting subunit alpha 2)
- ATP1A3 (ATPase Na+/K+ transporting subunit alpha 3)
- ATP1B1 (ATPase Na+/K+ transporting subunit beta 1)
- ATP1B2 (ATPase Na+/K+ transporting subunit beta 2)
- ATP1B3 (ATPase Na+/K+ transporting subunit beta 3)
- ATP2B3 (ATPase plasma membrane Ca2+ transporting 3)
- ATP4A (ATPase H+/K+ transporting subunit alpha)
- ATP4B (ATPase H+/K+ transporting subunit beta)
- KCNA5 (potassium voltage-gated channel subfamily A member 5)
- KCND3 (potassium voltage-gated channel subfamily D member 3)
- KCNE2 (potassium voltage-gated channel subfamily E regulatory subunit 2)
- KCNE3 (potassium voltage-gated channel subfamily E regulatory subunit 3)
- KCNE5 (potassium voltage-gated channel subfamily E regulatory subunit 5)
- KCNH2 (potassium voltage-gated channel subfamily H member 2)
- KCNK18 (potassium two pore domain channel subfamily K member 18)
- KCNQ1 (potassium voltage-gated channel subfamily Q member 1)
- RALBP1 (ralA binding protein 1)
- SLC24A4 (solute carrier family 24 member 4)
- SLC30A10 (solute carrier family 30 member 10)
- SLC35G1 (solute carrier family 35 member G1)
- SLC40A1 (solute carrier family 40 member 1)
- SLC47A1 (solute carrier family 47 member 1)
- SLC47A2 (solute carrier family 47 member 2)
- SLC4A4 (solute carrier family 4 member 4)
- SLC8A3 (solute carrier family 8 member A3)
- TMEM163 (transmembrane protein 163)
- XPR1 (xenotropic and polytropic retrovirus receptor 1)

Identifier: GO:0140115
Parent terms: is a transmembrane transport; is a export from cell
Child terms with annotated genes: sodium ion export across plasma membrane (10); potassium ion export across plasma membrane (10); manganese ion export across plasma membrane (1); zinc export across plasma membrane (1); phosphate ion export across plasma membrane (1); iron ion export across plasma membrane (1); calcium ion export across plasma membrane (4); xenobiotic detoxification by transmembrane export across the plasma membrane (5)
